Organism: Caenorhabditis elegans
Source: WormEnrichr library GO Biological Process 2018
Set type: genes annotated to a Gene Ontology biological process

Genes (21):
- glct-6 (Galactosylgalactosylxylosylprotein 3-beta-glucuronosyltransferase)
- glct-5 (Galactosylgalactosylxylosylprotein 3-beta-glucuronosyltransferase)
- glct-3 (Galactosylgalactosylxylosylprotein 3-beta-glucuronosyltransferase)
- hst-3.2 (Sulfotransferase domain-containing protein)
- sqv-3 (Xylosylprotein 4-beta-galactosyltransferase)
- tpk-1 (thiamine pyrophosphokinase 1)
- pps-1 (Sulfate adenylyltransferase)
- cbs-1 (Cystathionine beta-synthase cbs-1)
- hst-3.1 (Sulfotransferase domain-containing protein)
- gcs-1 (Glutamate--cysteine ligase)
- rib-2 (Exostosin-like-3 homolog)
- glct-2 (Galactosylgalactosylxylosylprotein 3-beta-glucuronosyltransferase)
- chst-1 (Carbohydrate sulfotransferase chst-1)
- gclm-1 (GCS light chain)
- glct-4 (Galactosylgalactosylxylosylprotein 3-beta-glucuronosyltransferase)
- rib-1 (Exostosin-1 homolog)
- lias-1 (Lipoyl synthase, mitochondrial)
- glct-1 (Galactosylgalactosylxylosylprotein 3-beta-glucuronosyltransferase)
- sqv-8 (Galactosylgalactosylxylosylprotein 3-beta-glucuronosyltransferase sqv-8)
- sqv-7 (UDP-sugar transporter sqv-7)
- sqv-6 (Xylosyltransferase sqv-6;protein xylosyltransferase)

Set: sulfur compound biosynthetic process (GO:0044272)
